# Small Seminal Vesicle (MP:0001157)

Organism: Mus musculus
Source: Enrichr library KOMP2 Mouse Phenotypes 2022
Set type: genes associated with a phenotype
Resource: https://www.mousephenotype.org/

Genes (42):
- Agpat5 (1-acylglycerol-3-phosphate O-acyltransferase 5)
- Amelx (amelogenin, X-linked)
- Angpt2 (angiopoietin 2)
- Atp8b1 (ATPase, class I, type 8B, member 1)
- Bckdha (branched chain ketoacid dehydrogenase E1, alpha polypeptide)
- Bmpr1b (bone morphogenetic protein receptor, type 1B)
- Btbd18 (BTB domain containing 18)
- Cacna2d2 (calcium channel, voltage-dependent, alpha 2/delta subunit 2)
- Cd27 (CD27 antigen)
- Dpy19l1 (dpy-19 like C-mannosyltransferase 1)
- Ecscr (endothelial cell surface expressed chemotaxis and apoptosis regulator)
- Entr1 (endosome associated trafficking regulator 1)
- Fbrsl1 (fibrosin-like 1)
- Gja10 (gap junction protein, alpha 10)
- Golph3 (golgi phosphoprotein 3)
- Gpr155 (G protein-coupled receptor 155)
- Grtp1 (GH regulated TBC protein 1)
- Hook2 (hook microtubule tethering protein 2)
- Ilrun (inflammation and lipid regulator with UBA-like and NBR1-like domains)
- Kcnn4 (potassium intermediate/small conductance calcium-activated channel, subfamily N, member 4)
- Kif16b (kinesin family member 16B)
- Lbr (lamin B receptor)
- Ldb3 (LIM domain binding 3)
- Lepr (leptin receptor)
- Lhx5 (LIM homeobox protein 5)
- Lsm8 (LSM8 homolog, U6 small nuclear RNA associated)
- Mboat7 (membrane bound O-acyltransferase domain containing 7)
- Mmp20 (matrix metallopeptidase 20 (enamelysin))
- Mogat2 (monoacylglycerol O-acyltransferase 2)
- Mvk (mevalonate kinase)
- Pdcd7 (programmed cell death 7)
- Pdxdc1 (pyridoxal-dependent decarboxylase domain containing 1)
- Pfkm (phosphofructokinase, muscle)
- Prss48 (serine protease 48)
- Rpl12 (ribosomal protein L12)
- Slc10a1 (solute carrier family 10 (sodium/bile acid cotransporter family), member 1)
- Slc29a3 (solute carrier family 29 (nucleoside transporters), member 3)
- Sox14 (SRY (sex determining region Y)-box 14)
- Spred1 (sprouty protein with EVH-1 domain 1, related sequence)
- Tmem248 (transmembrane protein 248)
- Txndc5 (thioredoxin domain containing 5)
- Wdr62 (WD repeat domain 62)
